Gene set: regulation of transforming growth factor beta2 production
Species: Homo sapiens
Database: Harmonizome dataset GO Biological Process Annotations
Description: Any process that modulates the frequency, rate, or extent of production of transforming growth factor-beta2. (Gene Ontology, GO_0032909)
Link: http://amigo.geneontology.org/amigo/term/GO:0032909
Set type: biological process
Association: gene-biological process associations from curated gene annotations
Measurement: association by literature curation

Genes (8):
ATF2, CDH3, GATA6, HIF1A, SMAD3, SMAD4, TGFB2, WNT11
